# clathrin coat

Organism: Canis lupus familiaris
Source: Gene Ontology annotations
Aspect: cellular component
Evidence codes: IEA electronic annotation

A membrane coat found on coated pits and some coated vesicles; consists of polymerized clathrin triskelions, each comprising three clathrin heavy chains and three clathrin light chains, linked to the membrane via one of the AP adaptor complexes.

Genes annotated directly (3):
- CLTA (clathrin light chain A): part of, IEA
- CLTC (clathrin heavy chain): part of, IEA
- KCNQ5 (potassium voltage-gated channel subfamily Q member 5): part of, IEA

Further genes annotated to more specific terms (43):
A0A8I3MXM5, AFTPH, AP1B1, AP1G2, AP1M1, AP1M2, AP1S1, AP1S2, AP2A1, AP2A2, AP2B1, AP2M1, AP3B1, AP3M1, AP3M2, AP4B1, AP4M1, AP5M1, ARCN1, BAIAP2L2, CLBA1, CLINT1, CLTB, CLTCL1, ENTHD1,
EPN1, EPN2, EPN3, EPS15, EPS15L1, FCHO1, FCHO2, LOC119868747, NECAP1, NECAP2, PHLPP2, SGIP1, SLC18A3, STON1, STON2, SYNRG, TBC1D5, VPS33A

Identifier: GO:0030118
Synonyms: clathrin cage
Parent terms: is a membrane coat
Child terms with annotated genes: clathrin vesicle coat (28); clathrin adaptor complex (28); clathrin coat of coated pit (13); clathrin complex (5)
